Drug targets in DrugBank (Homo sapiens), drug, status and target genes

Metoprolol (approved): ADRB1, ADRB2
Nadolol (approved): ADRB1, ADRB2
Pirbuterol (approved): ADRB1, ADRB2
Practolol (approved): ADRB1
Protokylol (approved): ADRB1, ADRB2
Raubasine (experimental): ADRB1
Spermidine (experimental): ADRB1, TXNRD1, ADRB2
Timolol (approved): ADRB1, ADRB2
(S)-carazolol (experimental): ADRB2
APD-209 (status not stated): ADRB2
Abediterol (status not stated): ADRB2
Arformoterol (approved): ADRB2
Batefenterol (status not stated): ADRB2
Bedoradrine (status not stated): ADRB2
Carmoterol (experimental): ADRB2
Etafedrine (approved): ADRB2
Indacaterol (approved): ADRB2
Levosalbutamol (approved): ADRB2
Methoxyphenamine (approved): ADRB2
NCX 950 (status not stated): ADRB2
Olodaterol (approved): ADRB2
Orciprenaline (approved): ADRB2
PF-00610355 (status not stated): ADRB2
Procaterol (approved): ADRB2
Tulobuterol (status not stated): ADRB2
Vilanterol (approved): ADRB2
Albuterol (approved): ADRB3, ADRB1, ADRB2
Amibegron (status not stated): ADRB3
Arbutamine (approved): ADRB3, ADRB1, ADRB2
Arundic acid (status not stated): ADRB3, S100B
Bitolterol (withdrawn): ADRB3, ADRB2
Bupranolol (experimental): ADRB3, ADRB1, ADRB2
Epanolol (experimental): ADRB3
Ephedra sinica root (nutraceutical): ADRB3, MAOA, ADRA2C, SLC6A4, SLC18A1, SLC18A2, ADRA2B, ADRB1, ADRB2, SLC6A2, ADRA2A, SLC6A3, MAOB
Fenoterol (approved): ADRB3, ADRB1, ADRB2
Formoterol (approved): ADRB3, ADRB1, ADRB2
LY-377604 (status not stated): ADRB3
MN-246 (status not stated): ADRB3
Mepindolol (experimental): ADRB3
Mirabegron (approved): ADRB3, ADRB1
